microRNA set: Eutheria
Species: Homo sapiens
Database: miEAA, MirGeneDB node family precursor

microRNAs (153):
hsa-mir-105-1, hsa-mir-105-2, hsa-mir-1185-1, hsa-mir-1185-2, hsa-mir-1193, hsa-mir-1197, hsa-mir-1247, hsa-mir-1249, hsa-mir-1264, hsa-mir-127, hsa-mir-1271, hsa-mir-1277, hsa-mir-1296, hsa-mir-1298, hsa-mir-1301, hsa-mir-1307, hsa-mir-134, hsa-mir-1343, hsa-mir-136, hsa-mir-149, hsa-mir-151a, hsa-mir-154, hsa-mir-185, hsa-mir-188, hsa-mir-1911,
hsa-mir-1912, hsa-mir-197, hsa-mir-2114, hsa-mir-224, hsa-mir-2355, hsa-mir-28, hsa-mir-296, hsa-mir-299, hsa-mir-320a, hsa-mir-320b-1, hsa-mir-320b-2, hsa-mir-320c-1, hsa-mir-320c-2, hsa-mir-323a, hsa-mir-323b, hsa-mir-324, hsa-mir-326, hsa-mir-328, hsa-mir-329-1, hsa-mir-329-2, hsa-mir-330, hsa-mir-331, hsa-mir-335, hsa-mir-337, hsa-mir-339,
hsa-mir-342, hsa-mir-345, hsa-mir-346, hsa-mir-361, hsa-mir-362, hsa-mir-369, hsa-mir-374a, hsa-mir-374b, hsa-mir-376a-1, hsa-mir-376a-2, hsa-mir-376b, hsa-mir-376c, hsa-mir-377, hsa-mir-378a, hsa-mir-379, hsa-mir-380, hsa-mir-381, hsa-mir-382, hsa-mir-409, hsa-mir-410, hsa-mir-411, hsa-mir-412, hsa-mir-421, hsa-mir-423, hsa-mir-431,
hsa-mir-432, hsa-mir-433, hsa-mir-448, hsa-mir-450a-1, hsa-mir-450a-2, hsa-mir-450b, hsa-mir-452, hsa-mir-485, hsa-mir-486-1, hsa-mir-487a, hsa-mir-487b, hsa-mir-488, hsa-mir-491, hsa-mir-493, hsa-mir-494, hsa-mir-495, hsa-mir-496, hsa-mir-500a, hsa-mir-500b, hsa-mir-501, hsa-mir-502, hsa-mir-504, hsa-mir-505, hsa-mir-506, hsa-mir-507,
hsa-mir-508, hsa-mir-509-1, hsa-mir-509-2, hsa-mir-509-3, hsa-mir-510, hsa-mir-513a-1, hsa-mir-513a-2, hsa-mir-513b, hsa-mir-513c, hsa-mir-514a-1, hsa-mir-514a-2, hsa-mir-514a-3, hsa-mir-514b, hsa-mir-532, hsa-mir-539, hsa-mir-541, hsa-mir-542, hsa-mir-543, hsa-mir-544a, hsa-mir-545, hsa-mir-574, hsa-mir-582, hsa-mir-592, hsa-mir-598, hsa-mir-615,
hsa-mir-628, hsa-mir-652, hsa-mir-653, hsa-mir-654, hsa-mir-655, hsa-mir-656, hsa-mir-660, hsa-mir-670, hsa-mir-6715a, hsa-mir-676, hsa-mir-708, hsa-mir-744, hsa-mir-758, hsa-mir-760, hsa-mir-769, hsa-mir-874, hsa-mir-876, hsa-mir-877, hsa-mir-885, hsa-mir-888, hsa-mir-889, hsa-mir-890, hsa-mir-892a, hsa-mir-892b, hsa-mir-892c,
hsa-mir-935, hsa-mir-95, hsa-mir-9851
